developmental morphology variant
Caenorhabditis elegans, WormBase phenotype annotations

Animals exhibit variations in the form, structure or composition of any of its parts during a given developmental stage compared to control animals.

Identifier: WBPhenotype:0000934
Parent terms: is a organism morphology variant
Child terms with annotated genes: larval body morphology variant (32); adult body morphology variant (3); egg morphology variant (101); dauer body morphology variant (13)

Genes whose perturbation gives this phenotype (3):
- icd-1 (Transcription factor BTF3 homolog): (RNAi) WBPaper00041512
- lat-1 (Latrophilin-like protein 1): (allele) WBPaper00035406
- wrm-1 (Armadillo repeat-containing protein wrm-1): (RNAi) WBPaper00002871

Further genes annotated to more specific terms (140):
- glp-1 (glp-1/Notch intracellular domain)
- eor-2 (EOR-2)
- ksr-1 (Kinase suppressor of Ras A)
- him-5 (High Incidence of Males (increased X chromosome loss))
- sec-10 (Exocyst complex component 5)
- mppb-1 (Mitochondrial-processing peptidase subunit beta)
- ucr-2.1 (Peptidase_M16 domain-containing protein)
- dnc-1 (Dynactin subunit 1;Dynein associated protein domain-containing protein)
- atg-7 (Ubiquitin-like modifier-activating enzyme ATG7)
- cut-1 (Cuticlin-1)
- cdd-2 (Cytidine deaminase)
- mppa-1 (Mitochondrial-processing peptidase subunit alpha)
- arx-1 (Actin-related protein 3)
- ceh-18 (Homeobox protein ceh-18;POU domain protein)
- lin-3 (EGF-like domain-containing protein;Protein lin-3)
- rme-2 (EGF-like domain-containing protein)
- fat-2 (Delta(12) fatty acid desaturase fat-2;Fatty acid desaturase)
- gip-2 (Gamma-tubulin interacting protein 2)
- mek-2 (Dual specificity mitogen-activated protein kinase kinase mek-2)
- rack-1 (Small ribosomal subunit protein RACK1)
- let-23 (Receptor tyrosine-protein kinase let-23;receptor protein-tyrosine kinase)
- ucr-2.3 (Peptidase M16 N-terminal domain-containing protein)
- rsp-5 (putative splicing factor, arginine/serine-rich 5)
- ucr-2.2 (Peptidase M16 N-terminal domain-containing protein)
- cdd-1 (Cytidine deaminase)
- hmr-1 (Cadherin-related hmr-1)
- cut-6 (Cuticlin-6)
- dpy-14 (Nematode cuticle collagen N-terminal domain-containing protein)
- unc-51 (Serine/threonine-protein kinase unc-51)
- emb-4 (AAA_12 domain-containing protein;DNA2/NAM7 helicase-like C-terminal domain-containing protein;Intron-binding protein aquarius)
- pqn-59 (Prion-like (glutamine/asparagine-rich) domain bearing protein pqn-59)
- lin-41 (Protein lin-41)
- emb-18
- lin-40 (DIOX_N domain-containing protein;ELM2 domain-containing protein)
- dnc-2 (putative dynactin subunit 2)
- emb-17
- nhr-6 (Nuclear hormone receptor family member nhr-6)
- puf-6 (Pumilio domain-containing protein 6)
- bec-1 (Beclin homolog)
- cdk-1 (Cyclin-dependent kinase 1)
- dpy-11 (Thioredoxin-related transmembrane protein 1)
- gfat-2 (glutamine--fructose-6-phosphate transaminase (isomerizing))
- emb-34
- rsp-4 (putative splicing factor, arginine/serine-rich 4)
- rsp-3 (putative splicing factor, arginine/serine-rich 3)
- sem-5 (Sex muscle abnormal protein 5)
- rbr-2 (Lysine-specific demethylase rbr-2)
- cep-1 (Transcription factor cep-1)
- unc-130 (Forkhead box protein unc-130)
- puf-7 (Pumilio domain-containing protein 7)
- ints-6 (VWFA domain-containing protein)
- sqt-3 (Collagen triple helix repeat protein;Cuticle collagen 1)
- spe-11 (Spermatocyte protein spe-11)
- cyp-31A2 (CYtochrome P450 family)
- C28H8.2 (uncharacterized protein)
- let-60 (Ras protein let-60)
- rsp-1 (putative splicing factor, arginine/serine-rich 1)
- nhr-60 (Nuclear hormone receptor family member nhr-60)
- rsp-6 (putative splicing factor, arginine/serine-rich 6)
- spe-9 (Sperm transmembrane protein 9)
- mes-1 (Protein mes-1)
- zoo-1 (Tight junction protein ZO-1)
- ooc-5 (Torsin-like protein)
- tbx-9 (T-box transcription factor tbx-9)
- lon-1 (Protein lon-1;SCP domain-containing protein)
- glo-3 (Gut granule LOss)
- ptrn-1 (Patronin (microtubule-binding protein) homolog)
- emb-30 (Abnormal embryogenesis protein 30)
- dlg-1 (Disks large homolog 1)
- lea-1 (Plant Late Embryo Abundant (LEA) related)
- larp-1 (La-related protein 1)
- memi-3 (MEiosis-to-MItosis transition associated)
- sep-1 (Separin homolog sep-1)
- wve-1 (WH2 domain-containing protein;Wiskott-Aldrich syndrome protein family member)
- mls-2 (Homeobox protein mls-2)
- emb-25
- ucr-1 (Cytochrome b-c1 complex subunit 1, mitochondrial;Peptidase M16 C-terminal domain-containing protein)
- egl-27 (Egg-laying defective protein 27;GATA-type domain-containing protein)
- nca-2 (Ion transport domain-containing protein)
- noca-1 (Non-centrosomal microtubule array protein 1)
- let-653 (Protein let-653)
- ksr-2 (Kinase suppressor of Ras B)
- rab-7 (Ras-related protein Rab-7a)
- ccf-1 (CCR4-NOT transcription complex subunit 7)
- cyk-3 (Ubiquitin carboxyl-terminal hydrolase cyk-3)
- emb-8 (NADPH--cytochrome P450 reductase)
- bus-19 (VTT domain-containing protein)
- flh-1 (FLYWCH transcription factor 1)
- nhr-23 (Nuclear hormone receptor family member nhr-23)
- hmp-2 (Armadillo/beta-catenin-like repeat protein;Beta-catenin-like protein hmp-2)
- stip-1 (Septin and tuftelin-interacting protein 1 homolog;Tuftelin interacting protein N-terminal domain-containing protein)
- imb-3 (Importin N-terminal domain-containing protein)
- cuti-1 (Protein cuti-1)
- dpy-17 (Cuticle collagen dpy-17)
- let-4 (Leucine-rich repeat-containing protein let-4)
- let-765 (Protein strawberry notch homolog)
- lgg-1 (Protein lgg-1)
- arp-1 (Actin)
- rsp-2 (putative splicing factor, arginine/serine-rich 2)
- unc-86 (Transcription factor unc-86)
- linc-109 (ncRNA)
- wsp-1 (CRIB domain-containing protein)
- ptc-1 (Protein patched homolog 1;SSD domain-containing protein)
- cut-5 (Cuticlin-5)
- glo-2 (Biogenesis of lysosome-related organelles complex 1 subunit 6;Biogenesis of lysosome-related organelles complex 1 subunit 7)
- bltp-3B (Chorein N-terminal domain-containing protein)
- unc-80 (Protein unc-80)
- pop-1 (Protein pop-1)
- lpr-3 (Lipocalin domain-containing protein)
- rad-51 (DNA repair protein RAD51 homolog)
- apl-1 (Amyloid-beta-like protein)
- vha-5 (V-type proton ATPase 116 kDa subunit a 2)
- tlf-1 (TATA box-binding protein-like 1)
- W03C9.5 (PTK2)
- cid-1 (4Fe-4S ferredoxin-type domain-containing protein)
- F17C8.6 (Rx_N domain-containing protein)
- sys-1 (Beta-catenin homolog sys-1)
- grh-1 (GRHL1/CP2 C-terminal domain-containing protein;Grainyhead-like protein 1 homolog;Grh/CP2 DB domain-containing protein)
- atg-18 (Autophagy-related protein 18)
- fzr-1 (Fizzy-related protein homolog)
- rga-3 (Rho-GAP domain-containing protein)
- par-4 (Serine/threonine-protein kinase par-4)
- egg-6 (Leucine-rich repeat-containing protein egg-6)
- tbx-8 (T-box transcription factor tbx-8)
- lpr-1 (Lipocalin domain-containing protein;Lipocln_cytosolic_FA-bd_dom domain-containing protein)
- puf-5 (Pumilio domain-containing protein 5)
- emb-21
- cmd-1 (Calmodulin;EF-hand domain-containing protein)
- ima-3 (Importin subunit alpha-3)
- unc-52 (Basement membrane proteoglycan;Basement membrane-specific heparan sulfate proteoglycan core protein;Ig-like domain-containing protein)
- mpk-1 (Mitogen-activated protein kinase mpk-1)
- lin-45 (Raf homolog serine/threonine-protein kinase)
- dsh-2 (DiSHevelled related)
- hars-1 (Histidine--tRNA ligase)
- tat-5 (Phospholipid-transporting ATPase;putative phospholipid-transporting ATPase tat-5)
- lev-11 (Levamisole resistant protein 11;Tropomyosin;Tropomyosin isoforms a/b/d/f;Tropomyosin isoforms c/e)
- K08H10.17
- fog-1 (RRM domain-containing protein)
- glo-1 (Ras-related protein Rab)
- C27D9.1 (F-box domain-containing protein)
